microRNA set: Prf1
Species: Mus musculus
Database: miEAA, miRTarBase mature

microRNAs (5):
mmu-miR-10b-5p, mmu-miR-10a-5p, mmu-miR-129-5p, mmu-miR-504-5p, mmu-miR-686
